# Terminal bouton

Organism: Homo sapiens
Source: Enrichr library Jensen COMPARTMENTS
Set type: proteins located in a subcellular compartment
Resource: http://compartments.jensenlab.org/

Genes (62):
AAK1, ADCYAP1, ADORA1, AP1S1, AP2M1, AP3D1, APP, CABP4, CAD, CALB1, CALB2, CALCA, CCK, CNGB1, CPLX1, CPLX2, DNAJC5, DPYSL2, GHRH, GRIK2, GRIK3, GRIK5, GRIN1, ILK, KCNC2,
LRRK2, NAPA, NMU, NTRK2, NTSR1, OPHN1, OXT, P2RX3, P2RX4, PFN2, POLG, PRSS12, PTPRN2, PVALB, RAB3A, RAB5A, SEPTIN5, SLC18A1, SLC18A2, SLC18A3, SNCA, STX3, STX6, STXBP1, SV2A,
SYN1, SYNGR1, SYNJ1, SYP, SYT1, SYT7, TBC1D24, TH, UNC13A, UNC13B, UNC13C, VAMP1
